# relaxation of smooth muscle (GO:0044557)

Organism: Mus musculus
Source: miEAA, GO Annotations indirect mature

microRNAs (29):
mmu-miR-669m-3p, mmu-miR-344e-3p, mmu-miR-466k, mmu-miR-218-5p, mmu-miR-466d-5p, mmu-miR-669l-5p, mmu-miR-669a-5p, mmu-miR-466a-3p, mmu-miR-466i-5p, mmu-miR-344d-3p, mmu-miR-297b-3p, mmu-miR-188-5p, mmu-miR-466n-3p, mmu-miR-467g, mmu-miR-669p-5p, mmu-miR-764-5p, mmu-miR-669f-3p, mmu-miR-466e-3p, mmu-miR-410-3p, mmu-miR-3071-5p, mmu-miR-5104, mmu-miR-466l-5p, mmu-miR-3065-5p, mmu-miR-1942, mmu-miR-669f-5p,
mmu-miR-466d-3p, mmu-miR-495-3p, mmu-miR-2136, mmu-miR-1192
